Phenotype: supraintestinal artery
Species: Danio rerio
Database: ZFIN single-gene phenotypes, by affected structure or process
Description: A continuation of the anterior mesenteric artery, which branches out from the dorsal aorta  just caudal to the pronephric glomus.
Identifier: ZFA:0005036
Synonyms: SIA
Parent terms: is a artery
Aspect: zebrafish anatomy

Genes whose perturbation gives this phenotype (1):
- lpar1 (lysophosphatidic acid receptor 1): (irregular spatial pattern) y1Tg + MO1-lpar1 ZDB-PUB-080714-11
